Samia ricini: curated Gene Ontology annotations
Source: UniProt-GOA
Evidence codes: ISS sequence or structural similarity

defense response to protozoan (biological process, GO:0042832)
- Q765V4 (Putative defense protein Hdd11-like): involved in, ISS

extracellular region (cellular component, GO:0005576)
- Q765V4: located in, ISS

mitochondrial inner membrane (cellular component, GO:0005743)
- MT-CYB (Cytochrome b): located in, ISS
